Organism: Homo sapiens
Source: Enrichr library Rare Diseases GeneRIF ARCHS4 Predictions
Set type: genes associated with a disease
Resource: https://www.ncbi.nlm.nih.gov/gene/about-generif

Genes (200):
ACSL1, ADA2, ADAM8, ADGRE2, ADORA2A, ADPRH, AMPD3, ANXA11, AOAH, AP5B1, APOBR, ARAP1, ARHGAP31, ARHGEF2, ARRB2, BCL3, C1QA, C1QC, C3AR1, C5AR1, CAPG, CAPZB, CCR1, CCR5, CCRL2,
CD14, CD163, CD274, CD4, CD40, CD53, CD68, CD86, CEBPB, CHMP4B, CMKLR1, CREG1, CSF1R, CTSB, CTSH, CTSS, CTSZ, CYBA, CYBB, CYTH1, CYTH4, DHX58, DRAM1, EFHD2, EHBP1L1,
EHD1, ELF4, ELL, EMILIN2, FCER1G, FCGRT, FERMT3, FGR, FMNL1, FMNL3, FOSL2, FTL, FURIN, GBP2, GMIP, GNAI2, GPR84, GPSM3, GRAMD1A, GRINA, GRN, HCK, HCLS1, HELZ2, HK3,
HLA-A, HLA-B, HLA-DRB1, HLA-E, ICAM1, IER3, IFI30, IFNGR2, IL10RA, IL4R, IRF5, ITGAX, LAMP1, LAPTM5, LCP1, LCP2, LGALS9, LILRB1, LILRB2, LILRB3, LILRB4, LITAF, LRP10, LYN, MAN2B1,
MAP2K3, MAPKAPK2, METRNL, MGAT1, MMP19, MOB3C, MSC, MVP, MX2, MYO1G, MYO9B, NCF1, NCF1C, NCF2, NCKAP1L, NFKB1, NFKB2, NFKBIE, NINJ1, NOD2, NPL, NUCB1, OGFR, OSCAR, PARP10,
PARP12, PFKFB3, PIK3AP1, PIK3R5, PILRA, PIM3, PLAUR, PLEKHM2, PLEKHO1, PLEKHO2, PML, PPM1M, PPP1R18, PRKCD, PSAP, PTAFR, PTPN6, RAB35, RAB7B, RAPGEF1, RELB, RHOG, RIN3, RNF19B, RPS6KA1,
SBNO2, SECTM1, SIGLEC1, SIGLEC9, SIRPA, SLAMF7, SLC15A3, SLC2A6, SLC43A2, SOCS3, SPHK1, SPI1, SQOR, SRC, STAB1, STAT5A, STAT6, STK40, STX11, STXBP2, TAP1, TBC1D2B, TBXAS1, TCIRG1, TFEB,
TGFB1, THEMIS2, TICAM1, TLN1, TLR2, TLR4, TLR8, TMBIM1, TMEM127, TNFAIP2, TNFRSF14, TNFRSF1A, TNFRSF1B, TNIP1, TOM1, TPP1, TRAF1, TRIM25, TYMP, TYROBP, UNC93B1, VASP, VAV1, ZC3H12A, ZYX

Gene list: Diffuse systemic sclerosis
